# Tumour Thrombosis

Organism: Homo sapiens
Source: Harmonizome dataset DisGeNET Gene-Disease Associations
Set type: disease
Association: gene-disease associations curated from genetic association studies
Measurement: genetic association by data aggregation from genome-wide association and other genetic association studies

Genes (17):
- AFP (alpha fetoprotein)
- ALK (ALK receptor tyrosine kinase)
- ANXA4 (annexin A4)
- BAP1 (BRCA1 associated deubiquitinase 1)
- CDC25A (cell division cycle 25A)
- CDKN1C (cyclin dependent kinase inhibitor 1C)
- CORO1A (coronin 1A)
- CTAG1A (cancer/testis antigen 1A)
- CTAG1B (cancer/testis antigen 1B)
- DNAH17 (dynein axonemal heavy chain 17)
- GPX3 (glutathione peroxidase 3)
- PAK1 (p21 (RAC1) activated kinase 1)
- PLA2G4A (phospholipase A2 group IVA)
- RHOA (ras homolog family member A)
- SERPINB2 (serpin family B member 2)
- SERPINB3 (serpin family B member 3)
- SMUG1 (single-strand-selective monofunctional uracil-DNA glycosylase 1)

Link: https://www.disgenet.org/browser/0/1/0/C2242635
